Set: Secondary malignancy of respiratory organs
Species: Homo sapiens
Database: Enrichr library PheWeb 2019
Set type: genes mapped to variants associated with a trait
Resource: http://pheweb.sph.umich.edu/

Genes (18):
- ACVR1 (activin A receptor type 1)
- ADPGK (ADP dependent glucokinase)
- CAP2 (cyclase associated actin cytoskeleton regulatory protein 2)
- COL11A2 (collagen type XI alpha 2 chain)
- ETV1 (ETS variant transcription factor 1)
- HLA-DPB1 (major histocompatibility complex, class II, DP beta 1)
- IRAG1 (inositol 1,4,5-triphosphate receptor associated 1)
- MGAT5 (alpha-1,6-mannosylglycoprotein 6-beta-N-acetylglucosaminyltransferase)
- NCOR2 (nuclear receptor corepressor 2)
- OR6B1 (olfactory receptor family 6 subfamily B member 1)
- OTOS (otospiralin)
- PCDH9 (protocadherin 9)
- PITPNC1 (phosphatidylinositol transfer protein cytoplasmic 1)
- RING1 (ring finger protein 1)
- RP11-45H22.3
- RXRB (retinoid X receptor beta)
- SORCS2 (sortilin related VPS10 domain containing receptor 2)
- WSCD1 (WSC domain sialate O sulfotransferase 1)
